Organism: Rattus norvegicus
Source: Gene Ontology annotations
Aspect: biological process
Evidence codes: IEA electronic annotation; ISO sequence orthology; ISS sequence or structural similarity

Genes annotated directly (10):
- Tle6 (TLE family member 6, subcortical maternal complex member): acts upstream of, ISO
- Suv39h1 (SUV39H1 histone lysine methyltransferase): involved in, ISO
- Suv39h2 (SUV39H2 histone lysine methyltransferase): involved in, ISO
- Dcaf13 (DDB1 and CUL4 associated factor 13): involved in, IEA; ISO
- Axin1 (axin 1): acts upstream of or within, ISO
- Ddb1 (damage-specific DNA binding protein 1): involved in, ISO
- Padi6 (peptidyl arginine deiminase 6): acts upstream of, ISO
- Zfp57 (zinc finger protein 57): acts upstream of or within, ISO
- Mettl23 (methyltransferase 23, arginine): involved in, ISS; ISO
- Asip (agouti signaling protein): acts upstream of or within, ISO

Further genes annotated to more specific terms (13):
Stpg4, Dppa3l2, Tet1, Kdm1b, Zfp445, Dppa3l4, Dnmt3l, LOC120096971, LOC134486429, Morc1, Dppa3, Tet3, LOC120096627

GO term: epigenetic programming in the zygotic pronuclei
The global programming of epigenetic modifications in the zygote following fertilization. The paternal genome undergoes active DNA demethylation before the first cell division, while the adjacent maternal genome is protected from this process.
Identifier: GO:0044725
Synonyms: chromatin reprogramming in the zygote
Parent terms: is a epigenetic programming of gene expression
Child terms with annotated genes: epigenetic programing of female pronucleus (10); epigenetic programing of male pronucleus (5)
